Organism: Homo sapiens
Source: Orphanet rare diseases and associated genes

Associated genes (1):
- F12 (coagulation factor XII): disease-causing germline mutation(s) (gain of function), PMID:20384613

Disease: F12-related hereditary angioedema with normal C1Inh
A rare hereditary angioedema characterized by normal serum levels and function of C1 inhibitor, normal C1 activity, and, clinically, recurrent subcutaneous edema, abdominal pain attacks, and episodes of potentially life-threatening upper airway obstruction. The disorder occurs almost exclusively in women, and episodes are often precipitated or worsened by high estrogen levels (such as during pregnancy or treatment with oral contraceptives).
Identifier: ORPHA:100054
Parent terms: is a Hereditary angioedema with normal C1Inh
